# ZNF419 (zinc finger protein 419)

Organism: Homo sapiens
Source: ChEA3 tissue library, urinary
Content: genes co-expressed with the factor in samples of this tissue

Co-expressed genes (300):
MILR1, HMGB1P39, CFAP74, ZNF791, ZNF766, KRT8P29, RP11-266I3.1, RP11-366I13.3, OPA3, TRIM73, DEPDC4, GEMIN6, UBE2Q2P2, RP11-9E13.4, PRDX3P2, RP11-449H3.1, ZNF445, CATSPERD, RP11-34P1.1, LBHD1, NOL9, COG8, AL353898.1, SETDB2, ART3,
TMEM192, HEATR9, NRDE2, GMEB1, VTI1BP4, NBR2, C17orf75, MYL10, AC009967.3, LRMDA, EIF3EP2, AC010287.1, PLA2G2C, SPATA21, KCNJ14, AP006285.1, AP006285.2, HSCB, FTLP10, STMND1, C2orf80, RPL30P11, FLJ42102, AMD1P4, PRKN,
RP11-452G18.1, PEX26, PSPN, ZNF136, RP11-1348G14.1, RP5-859M6.1, RP13-130D24.1, EPN1, GPN2, BPIFB5P, MED28, SLC5A5, RP11-58A11.2, LY6G5B, ING5, TMC1, IGHVII-30-43, RPL7AP65, OR1AB1P, IZUMO1, MDM4, PLCXD1, ZNF90P3, GCNA, SPRYD4,
GATD1, SCAND2P, VHLL, ARFGAP2, GPR12, ZNF101, ORAI2, XXBAC-BCX105G6.12, FCAR, RPP14, TRIM72, CA5A, ITGB1BP2, CHST12, STKLD1, DUSP28, METTL2B, MTPAP, RP11-1016B18.1, SSU72, RP11-444E17.6, MPIG6B, PBOV1, EXOSC6, FGF22,
ZBTB25, RP11-333E13.4, PMCHL1, PRR27, ZNF382, LILRA6, ZBTB8A, KLK10, KIF18B, RP11-791G16.2, IL40, TRAPPC2, MTND4P30, NPAP1P3, ST3GAL2, ZNF557, AL360294.1, C2CD3, AC074019.2, RP11-145A3.4, ARL5C, RP13-198D9.4, EMC3-AS1, RPL10AP1, LINC02210,
DNAJC5B, TSLIG1, ANKLE2, LY6G5C, AC068044.1, GABPB2, ZIM3, SPRED3, HSH2D, RP11-44D5.1, ZNF70, IAPP, COX6B2, FANCD2OS, NTAN1, RP11-197P3.1, MDS2, DZANK1, TAS2R3, TNFRSF9, TBXA2R, GFI1B, RP11-229P13.2, DPPA2P2, NUP210L,
AC110926.4, RP11-606M12.1, NT5DC3, SPATA31C1, FUT2BP, PNPT1, RP1-296G17.3, IDO2, RP11-820K3.3, GTF2IP11, GP6, PANO1, LRIG2, METTL16, AP1M1, VENTXP4, IRGQ, ZNF554, ZDHHC24, TCEANC, SPACA7, MORN3, SNRPD1, TLCD2, SLC35E3,
FAM177A1, TSLIG3C, RSPH10B2, ARPIN, ARHGAP42P5, EBPL, ZNF713, AC092933.4, ZNF599, PCBD2, TSPAN10, ASB11, ARMH2, YIPF4, NDUFB4P8, AKR1D1, HSPA8P3, LAT2, AOC2, PDILT, TMPRSS7, TRIM41, GP1BA, PRAM1, AP3S2,
TTLL10, PNLIPP1, VN2R1P, RP11-687F6.4, NOTO, AC111200.2, WFDC8, RP11-700F16.2, PROSER3, CEP19, AC006014.8, GRK7, CYB561A3, TRMT10B, RP11-430G17.1, P2RX5-TAX1BP3, MSS51, POLR3K, HEMK1, RP11-648O15.1, HMGB3P21, RP5-961K14.2, RBM23, RP11-644F5.10, CABP4,
DAPK2, BTBD18, PSMD10P2, RP11-347J14.4, IBA57, ZNF789, RSPH3, TRPV1, RP11-109N23.5, ZNRF3, CLVS1, CRCP, NSRP1, CTBP2P2, IZUMO2, SPMAP1, DMC1, NCBP3, GNG4, CTD-2192J16.17, RP11-286N22.8, TRPC5, RABGGTB, MAP3K19, SWSAP1,
NEK9, BTBD10P2, AGO3, FAM131A, C1orf167, RP11-395P16.1, CMC2, RP11-570L14.1, ZNF829, APOF, ZNF383, FAM227A, COQ6, SLFNL1, LRRC74BNL, ARHGAP42P4, ETF1P2, AC005176.2, PDCD6IPP2, ITGA2B, RP1-303A1.1, RP11-804M7.1, ZNF483, CCL16, PLA2G4C,
RPS6P20, SCAMP4, KLHDC4, LIX1L, YWHAQP5, ZNF716, ZNF7, TRAPPC5, TYW5, HIF1AN, TSPAN31, RP11-166O4.4, PSMD9, SAMD4B, ANKRD54, WDR45, RP11-849F2.7, HINFP, HMGB1P8, HCAR1, PSMG4, GCM1, FBXL20, SH2D3A, DCAF4L1
